CNNM2 (Homo sapiens): relations recorded in curated interaction databases

CNNM2 interacts with ARL15 (IntAct/BioGRID) [PMID 28514442, 33961781]; ASIC4 (BioGRID) [PMID 33961781]; BTNL8 (BioGRID) [PMID 26186194, 33961781]; CANX (BioGRID) [PMID 35271311]; CAV1 (BioGRID) [PMID 34079125]; CCNF (BioGRID) [PMID 36114006]; CLEC2D (BioGRID) [PMID 33961781]; DIO3 (BioGRID) [PMID 33961781]; GP5 (BioGRID) [PMID 33961781]; ICAM2 (BioGRID) [PMID 33961781]; PLEKHA4 (BioGRID) [PMID 31091453]; PTP4A1 (IntAct/BioGRID) [PMID 28330616, 33961781]; PTP4A2 (IntAct/BioGRID) [PMID 27432908, 28330616, 28514442, 28675297, 33961781]; RYK (BioGRID) [PMID 21875946]; SFTPC (BioGRID) [PMID 33961781]; TMEM17 (IntAct/BioGRID) [PMID 26638075]; TMPRSS4 (BioGRID) [PMID 34709727]; TNFSF8 (BioGRID) [PMID 33961781]; TRIM25 (BioGRID) [PMID 29117863]; UPK2 (BioGRID) [PMID 33961781]; VIRMA (BioGRID) [PMID 29507755].